Organism: Homo sapiens
Source: GenCC gene-disease validity submissions

Genes (1):
- PREPL (prolyl endopeptidase like): moderate (autosomal recessive, Ambry Genetics); moderate (autosomal recessive, Illumina) PMID:24586561 PMID:24610330; strong (autosomal recessive, Labcorp Genetics (formerly Invitae)) PMID:24610330 PMID:28726805; strong (autosomal recessive, PanelApp Australia) PMID:24610330 PMID:27604308

Disease: myasthenic syndrome, congenital, 22
Identifier: MONDO:0044299
